# developmental and epileptic encephalopathy 31B

Organism: Rattus norvegicus
Source: Alliance of Genome Resources disease annotations
Evidence codes: IEA electronic annotation

A developmental and epileptic encephalopathy characterized by early-onset epilepsy, generalized muscular hypotonia, visual impairment, and severe neurodevelopmental delay that has material basis in homozygous mutation in the DNM1 gene on chromosome 9q34.

Associated genes (1):
- Dnm1 (dynamin 1): implicated via orthology, IEA based on DNM1 (Hsa)

Identifier: DOID:0070376
Synonyms: DEE31B; developmental and epileptic encephalopathy 31B, autosomal recessive
Parent terms: is a autosomal recessive disease; is a developmental and epileptic encephalopathy
